GO term: coronary sinus valve morphogenesis
Species: Mus musculus
Database: Gene Ontology annotations
Description: The process in which the structure of the coronary sinus valve is generated and organized.
Identifier: GO:0003182
Parent terms: is a heart valve morphogenesis; part of coronary sinus valve development
Aspect: biological process
Evidence codes: IMP mutant phenotype

Genes annotated directly (1):
- Notch1 (notch 1): involved in, IMP (occurs in aortic valve; part of aortic valve morphogenesis) PMID:26491108
